Gene set: SW1116
Species: Homo sapiens
Database: Harmonizome dataset COSMIC Cell Line Gene CNV Profiles
Set type: cell line
Association: gene-cell line associations by copy number variation of gene across cell lines
Measurement: copy number variation by microarray

High copy number (123):
MTUS2, SLC7A1, SLC46A3, MTUS2-AS1, UBL3, TPTE2P6, KATNAL1, GSX1, LNX2, TEX26-AS1, HSPH1, POLR1D, B3GLCT, SHISA2, RNF6, CPAP, PAN3-AS1, HMGB1, RXFP2, RNF17, TPTE2P1, RPL21, LINC00426, ZAR1L, FRY,
PABPC3, NUP58, C1QTNF9, LINC00544, CDK8, MTMR6, ATP12A, MEDAG, POMP, FLT3, RFC3, PARP4, GTF3A, SPATA13, LINC00297, USP12, RASL11A, MTIF3, TEX26, MIR2276, SPATA13-AS1, LINC00398, GPR12, SNORD102, ALOX5AP,
AMER2, SNORA27, N4BP2L2-IT2, ATP8A2, ATP5F1EP2, CDX2, MICOS10P1, PDX1, BRCA2, N4BP2L1, N4BP2L2, PDS5B, STARD13, LINC00423, KL, STARD13-AS, C1GALT1, RPA3, MIOS, COL28A1, GLCCI1, COXFA4, ICA1, NXPH1, PHF14,
TMEM106B, VWDE, THSD7A, PER3P1, GJA3, GJB6, GJB2, CRYL1, EEF1DP3, MIR4499, PSPC1, ZMYM2, MPHOSPH8, ZMYM5, LATS2, IFT88, LINC00424, XPO4, FGF9, IL17D, EEF1AKMT1, SKA3, MIPEPP3, SGCG, LINC00327,
SACS-AS1, ZDHHC20, BASP1P1, SAP18, MICU2, TNFRSF19, SACS, LINC00417, LINC00421, PCOTH, PAN3, MIPEP, C1QTNF9B, FLT1, WASF3, USPL1, ANKRD20A19P, ANKRD20A9P, ANKRD26P3, TPTE2, RNU6-52P, LINC00442, TUBA3C

Low copy number (7):
- APOD (apolipoprotein D)
- SDHAP2 (SDHA pseudogene 2)
- FAM86DP (family with sequence similarity 86 member D, pseudogene)
- AMY2A (amylase alpha 2A)
- AMY1A (amylase alpha 1A)
- FFAR3 (free fatty acid receptor 3)
- HCG4B (HLA complex group 4B)
